Estradiol
Homo sapiens, Enrichr library PhenGenI Association 2021

Set type: genes mapped to variants associated with a trait
Resource: https://www.ncbi.nlm.nih.gov/gap/phegeni

Genes (116):
PLA2G4D, DHX57, LINC00603, TUBB6P1, LOC730100, PLA2G4E, RPL9P21, MIR3659, SUMF1, PPP3CA, PLEKHA8, HSPE1P1, EHD3, ARHGAP10, RFX8, LINC00424, PTGER4, MIR4268, UGT2B7, PPP1R12B, LINC01164, TRA-AGC15-1, FMN2, EPHA4, CHD6,
LOC101927066, INTU, LINC03103, TSHZ3, PCSK6, LINC01206, LINC01085, ISCA1P2, HNRNPA1P64, THSD4, LOC647323, PTPRD, POLR1B, EIF2AP4, NPM1P44, CRBN, OSBPL3, MIR4713, LOC102724389, BANK1, PTGR3, PLXNC1, PLEK, MIR548AE1, RSL24D1P4,
OLFM1, RAB4A, SHANK2, UBE2QL1, MIR1255A, PDLIM5, CNRIP1, WASF2, NAV1, PRMT9, EHF, TPRG1-AS2, TTC8, HMGB1P18, RNU7-64P, SLC17A6, RPSAP22, PLCB1, CEP83, ADAM32, MTND2P31, RAB3IL1, CYP19A1, LINC01359, TLR12P,
YTHDF1P1, ANO2, BMPR1B, NAP1L1P1, ATP5F1AP4, RPL7AP12, ADAM12, TP63, UGT2B26P, ARMC9, DSCAM, DYSF, AFAP1-AS1, ADRA1D, MIR3605, BEST1, LINC01018, PSME2P1, RPL23AP38, CACYBPP2, RPUSD4, NME1P1, PPP3CA-DT, LINC02907, PPARGC1B,
TCERG1L, RBM48P1, CICP21, RPL17P31, ARL15, LINC00644, FANCF, MORN2, NLRP6, GLB1L2, CNTN6, ZNF407, FLJ46066, AFAP1, ATG3P1, C2CD4C
